Organism: Homo sapiens
Source: MSigDB 2026.2.Hs, Human Phenotype Ontology

Members (13):
MYH3, TRAPPC2, RPS6KA3, COL2A1, CHST3, RRM2B, LTBP3, MT-ATP8, FN1, COL9A1, BPNT2, FLNB, MT-TL1

Gene list: HP_INTERVERTEBRAL_SPACE_NARROWING
Intervertebral space narrowing. Decreased height of the intervertebral disk. [https://orcid.org/0000-0002-0736-9199]
Exact source: HP:0002945
